Organism: Schizosaccharomyces pombe
Source: Gene Ontology annotations
Aspect: cellular component
Evidence codes: IDA direct assay; IEA electronic annotation

Genes annotated directly (4):
- spn1: part of, IDA PMID:15385632; IEA
- spn3: part of, IDA PMID:15385632; IEA
- spn4: part of, IDA PMID:15385632
- spn2: part of, IDA PMID:15385632

GO term: mitotic septin complex
A heterooligomeric septin complex that acts during mitotic cell division.
Identifier: GO:0032151
Parent terms: is a septin complex
